Compound: BMS-193885
Species: Homo sapiens
Database: DSigDB
Evidence: ChEMBL activity

Targets (1):
- NPY1R (neuropeptide Y receptor Y1)
